TEAD4 (TEA domain transcription factor 4)
Homo sapiens, ChEA3 tissue library, retina

Content: genes co-expressed with the factor in samples of this tissue

Co-expressed genes (300):
SIPA1, DHX37, RPS2, DNAAF5, BOP1, TWF2, FPGS, APEH, IPO4, CTU2, RPS2P5, RGS19, SPR, WDR46, ATAD3A, MTHFD1, DGKZ, VARS1, MRPS15, PPP1CA, SLC52A2, EIF3I, TRIM11, BYSL, NOL6,
EIF3B, NOC2L, ATIC, ASL, PLP2, BCL2L12, GNB2, MRPS27, ENTR1, SLC39A1, AGPAT2, FLII, GFUS, RABL6, ADISSP, EHD1, NME2, CAPN1, GCN1, PKN3, MRPL37, MDH2, RNPEP, HSF1, ZNF598,
SHKBP1, CLIC1, SEC13, ELK1, PIEZO1, AP5B1, ATG101, EIF4EBP1, APRT, MYBBP1A, TLCD1, FAM86C1P, NTMT1, METTL1, RITA1, KIF1C, HMGA1, SLC35A2, TICAM1, CC2D1B, COA4, MRPS24, CLPTM1L, PES1, AXIN1,
CCDC102A, TRIP10, SLC8B1, GNA12, INTS1, ECHS1, RPP40, RCC1, PFN1, PLIN3, ABCF2, DDX54, TEN1, MTHFD1L, RAB34, EIF4G1, PRELID1, DECR2, KRT18, ELL, SLC45A3, CLUH, SZRD1, PYCR1, IFRD2,
POFUT1, ZNF593, TOR4A, RANGAP1, KCNJ5-AS1, HDAC7, CYFIP1, ESYT1, NOC4L, RRP12, CDK4, NFKB2, ULBP3, SLC25A43, MAP3K11, EPHB4, LRRC42, PRKD2, CEBPB, TRADD, SPATA2L, COTL1, MAPK12, PHB1, AIFM2,
ICAM3, PTBP1, GNPNAT1, CHMP1A, PA2G4, RNPEPL1, EIF5A, PLEKHF1, BCAT2, NECAP2, HMGXB3, MGAT4B, RPS6KA4, IRAK1, ARPC1B, ELOVL1, THOC6, TRABD, SLC2A4RG, PSMB8, ADAT3, LRRC8E, PPM1M, EFHD2, SLC25A39,
TRAF7, VASP, TOP1MT, NPM3, PABPC4, MROH6, NANS, SCRIB, SNRPA, PPM1F, NOP2, TAF6, WASHC5, PLOD3, CYREN, PAQR7, QPCTL, ENTREP3, S100A13, CPNE2, ZNF282, NADK, PHLDB3, DGAT2, GRWD1,
CENPB, SACK1G, TRIM25, MYO1C, SLC50A1, NOP16, PPRC1, ST6GALNAC4, TNIP2, DPH2, STT3A, MPG, LARS2, PNPLA6, WDR4, ITPA, SHMT2, BCL9L, ISG15, CCDC137, SNX7, CANT1, TMUB1, NOB1, THAP4,
ELF4, CCT5, MICB, MAPKAPK3, SAE1, MRTO4, NIBAN2, S100A6, PTDSS1, PACSIN3, SRM, NOP14, CAPZA1, NCLN, PCNX3, TONSL, NELFE, PPP1R14B, ACO1, MRPL49, DVL1, BATF3, PLCB3, PSMB10, PRPF31,
PLEKHM2, CORO1B, EFTUD2, SYDE1, CSNK1G2, TRIM14, SUCLG2, NDOR1, BRI3, MTX1, EIF2S2, VANGL1, AK2, SLC1A5, SNX9, COMMD5, DDX21, MCIDAS, TMEM250, RTEL1, EEF1D, TMEM102, ANXA11, DDOST, NAA10,
CCT7, SAC3D1, PSMA7, ZNF668, RP11-438J1.1, RPL8, RHBDF2, TBC1D2, MRPL12, STIMATE, EPHA2, CNOT12, SND1, PGAM5, BCAR3, AGRN, MRM1, LBX2, NELFB, DAGLB, ORMDL2, HGH1, ZDHHC7, ARRDC2, EIF6,
PPAN, RAB43, EEF1B2, PPP6R1, RELA, FRMD8, IFI35, PDF, GMDS, NIP7, SLC16A13, TKT, UBE2J2, SF3B4, BAK1, ARMC7, GALE, MRPL2, ZNF408, TUBGCP2, MAP2K3, CNN2, MCU, FBXL6, NDE1
